Organism: Homo sapiens
Source: GenCC gene-disease validity submissions

Genes (4):
- APOB (apolipoprotein B): supportive (autosomal recessive, Orphanet) PMID:24404629
- LDLR (low density lipoprotein receptor): supportive (autosomal recessive, Orphanet) PMID:24404629
- LDLRAP1 (low density lipoprotein receptor adaptor protein 1): supportive (autosomal recessive, Orphanet) PMID:11326085
- PCSK9 (proprotein convertase subtilisin/kexin type 9): supportive (autosomal recessive, Orphanet) PMID:24404629

Disease: homozygous familial hypercholesterolemia
Identifier: MONDO:0018328
